Organism: Nakaseomyces glabratus CBS 138
Source: Candida Genome Database phenotype annotations

Genes whose perturbation gives this phenotype (1):
- ISC1 (inositol phosphosphingolipid phospholipase): null, haploid, classical genetics PMID:42713239

Phenotype: resistance to chemicals: decreased (ascomycin)
Parent terms: is a resistance to chemicals: decreased
